GO term: regulation of removal of superoxide radicals
Species: Gallus gallus
Database: Gene Ontology annotations
Description: Any process that modulates the frequency, rate or extent of removal of superoxide radicals.
Identifier: GO:2000121
Synonyms: regulation of removal of O2-; regulation of removal of oxygen free radicals
Parent terms: is a regulation of superoxide metabolic process; is a regulation of cellular response to oxidative stress; is a regulation of response to reactive oxygen species
Regulates: regulates removal of superoxide radicals
Aspect: biological process
Evidence codes: IEA electronic annotation

Genes annotated directly: involved in, IEA (5):
- ATP7A (ATPase, Cu++ transporting, alpha polypeptide)
- CD36 (CD36 molecule)
- FBLN5 (fibulin 5)
- GCH1 (GTP cyclohydrolase 1)
- NFE2L2 (nuclear factor, erythroid 2 like 2)
